Gene list: gastrointestinal hemorrhage
Species: Mus musculus (genes given as human orthologs)
Database: Harmonizome dataset MPO Gene-Phenotype Associations
Description: Hemorrhage affecting the gastrointestinal tract. (Human Phenotype Ontology, HP_0002239)
Link: http://www.informatics.jax.org/searches/Phat.cgi?id=MP:0000465
Set type: phenotype
Association: gene-phenotype associations from phenotyping studies of knockout mice
Measurement: association by various assays depending on phenotype

Genes (38):
- MAP3K8 (mitogen-activated protein kinase kinase kinase 8)
- IL2 (interleukin 2)
- FGA (fibrinogen alpha chain)
- CTNNB1 (catenin beta 1)
- FES (FES proto-oncogene, tyrosine kinase)
- TLR4 (toll like receptor 4)
- FERMT3 (FERM domain containing kindlin 3)
- APC (APC regulator of Wnt signaling pathway)
- TLR2 (toll like receptor 2)
- ZNF385A (zinc finger protein 385A)
- MGAT2 (alpha-1,6-mannosyl-glycoprotein 2-beta-N-acetylglucosaminyltransferase)
- EPCAM (epithelial cell adhesion molecule)
- AQP3 (aquaporin 3 (Gill blood group))
- B3GNT6 (UDP-GlcNAc:betaGal beta-1,3-N-acetylglucosaminyltransferase 6)
- RUNX1T1 (RUNX1 partner transcriptional co-repressor 1)
- MYD88 (MYD88 innate immune signal transduction adaptor)
- GRHL3 (grainyhead like transcription factor 3)
- VIPR1 (vasoactive intestinal peptide receptor 1)
- SLC12A2 (solute carrier family 12 member 2)
- TP73 (tumor protein p73)
- NFATC1 (nuclear factor of activated T cells 1)
- IL6ST (interleukin 6 cytokine family signal transducer)
- PGLYRP4 (peptidoglycan recognition protein 4)
- ZFP36L2 (ZFP36 like 2 zinc finger CCCH-type)
- ITGB3 (integrin subunit beta 3)
- FOXP3 (forkhead box P3)
- PGLYRP2 (peptidoglycan recognition protein 2)
- FFAR2 (free fatty acid receptor 2)
- CXCR4 (C-X-C motif chemokine receptor 4)
- PGLYRP3 (peptidoglycan recognition protein 3)
- ITGAV (integrin subunit alpha V)
- ACVRL1 (activin A receptor like type 1)
- PGLYRP1 (peptidoglycan recognition protein 1)
- MUC2 (mucin 2, oligomeric mucus/gel-forming)
- IL18 (interleukin 18)
- KITLG (KIT ligand)
- NLRP6 (NLR family pyrin domain containing 6)
- ITGA2B (integrin subunit alpha 2b)
